Organism: Mus musculus
Source: Gene Ontology annotations
Aspect: biological process
Evidence codes: IEA electronic annotation; ISO sequence orthology

Genes annotated directly (1):
- Scarb1 (scavenger receptor class B, member 1): involved in, IEA; ISO

GO term: high density lipoprotein particle mediated signaling
The series of molecular signals mediated by the detection of high density lipoprotein particle.
Identifier: GO:0055097
Synonyms: high density lipoprotein mediated signalling; high density lipoprotein particle mediated signal transduction; high density lipoprotein particle-mediated signaling
Parent terms: is a lipoprotein particle mediated signaling; part of cellular response to high density lipoprotein particle stimulus
